ciita
Homo sapiens, Harmonizome dataset GeneRIF Biological Term Annotations

class II, major histocompatibility complex, transactivator. This gene encodes a protein with an acidic transcriptional activation domain, 4 LRRs (leucine-rich repeats) and a GTP binding domain. The protein is located in the nucleus and acts as a positive regulator of class II major histocompatibility complex gene transcription, and is referred to as the "master control factor" for the expression of these genes. The protein also binds GTP and uses GTP binding to facilitate its own transport into the nucleus. Once in the nucleus it does not bind DNA but rather uses an intrinsic acetyltransferase (AT) activity to act in a coactivator-like fashion. Mutations in this gene have been associated with bare lymphocyte syndrome type II (also known as hereditary MHC class II deficiency or HLA class II-deficient combined immunodeficiency), increased susceptibility to rheumatoid arthritis, multiple sclerosis, and possibly myocardial infarction. Several transcript variants encoding different isoforms have been found for this gene. [provided by RefSeq, Nov 2013] (NCBI Entrez Gene Database, 4261)

Set type: biological term
Association: gene-biological term associations from literature-supported statements describing functions of genes
Measurement: association by literature curation

Genes (39):
- SOCS3 (suppressor of cytokine signaling 3)
- CREBBP (CREB binding lysine acetyltransferase)
- SPI1 (Spi-1 proto-oncogene)
- GATA2 (GATA binding protein 2)
- CXCL12 (C-X-C motif chemokine ligand 12)
- PSMC5 (proteasome 26S subunit, ATPase 5)
- IRF8 (interferon regulatory factor 8)
- BAG6 (BAG cochaperone 6)
- ANKRA2 (ankyrin repeat family A member 2)
- CTSS (cathepsin S)
- PRDM1 (PR/SET domain 1)
- IFNG (interferon gamma)
- HLA-DQB1 (major histocompatibility complex, class II, DQ beta 1)
- TGFB1 (transforming growth factor beta 1)
- CLEC16A (C-type lectin domain containing 16A)
- HLA-DRA (major histocompatibility complex, class II, DR alpha)
- RFX1 (regulatory factor X1)
- HLA-DRB1 (major histocompatibility complex, class II, DR beta 1)
- EZH2 (enhancer of zeste 2 polycomb repressive complex 2 subunit)
- MAPK1 (mitogen-activated protein kinase 1)
- CTCF (CCCTC-binding factor)
- CIITA (class II major histocompatibility complex transactivator)
- ATF1 (activating transcription factor 1)
- COL1A1 (collagen type I alpha 1 chain)
- CDH6 (cadherin 6)
- PML (PML nuclear body scaffold)
- MMP9 (matrix metallopeptidase 9)
- IRF4 (interferon regulatory factor 4)
- COL1A2 (collagen type I alpha 2 chain)
- SEMA3A (semaphorin 3A)
- IL6 (interleukin 6)
- SMARCA4 (SWI/SNF related BAF chromatin remodeling complex subunit ATPase 4)
- CARM1 (coactivator associated arginine methyltransferase 1)
- RFX5 (regulatory factor X5)
- MAPK3 (mitogen-activated protein kinase 3)
- CREB1 (cAMP responsive element binding protein 1)
- HDAC2 (histone deacetylase 2)
- STAT1 (signal transducer and activator of transcription 1)
- RFXANK (regulatory factor X associated ankyrin containing protein)
